Organism: Homo sapiens
Source: miEAA, miRTarBase mature

microRNAs (4):
hsa-miR-128-3p, hsa-miR-331-3p, hsa-miR-34a-5p, hsa-miR-93-3p

microRNA set: SPTAN1
